phosphatidylcholine biosynthetic process (GO:0006656)
Caenorhabditis elegans, WormEnrichr library GO Biological Process GeneRIF

Set type: genes linked to the term through PubMed papers that mention both

Genes (14):
sbp-1, sur-7, grl-21, ptr-24, mdt-15, acs-4, nex-1, mboa-6, paqr-2, pmt-2, nhr-25, sams-1, fat-1, pmt-1
